cerebellar atrophy, visual impairment, and psychomotor retardation
Rattus norvegicus, Alliance of Genome Resources disease annotations

A syndrome that is characterized by cerebellar atrophy, visual impairment and psychomotor retardation and that has material basis in homozygous mutation in the EMC1 gene on chromosome 1p36.

Identifier: DOID:0081276
Synonyms: CAVIPMR; EMC1-RELATED CONDITION; EMC1-RELATED DISORDER
Parent terms: is a autosomal recessive disease; is a syndrome; is a Vision Disorders; is a Psychomotor Disorders; is a primary cerebellar degeneration
Evidence codes: IEA electronic annotation

Associated genes (1):
- Emc1 (ER membrane protein complex subunit 1): implicated via orthology, IEA based on EMC1 (Dme), EMC1 (Hsa)
